UBE2I (Homo sapiens): relations recorded in curated interaction databases

UBE2I interacts with AAAS (IntAct/BioGRID) [PMID 26496610]; ACTB (BioGRID) [PMID 32296183]; ADAR (BioGRID) [PMID 16120648]; ADARB1 (IntAct/BioGRID) [PMID 32296183, 35914814]; ADD3 (BioGRID) [PMID 15561718]; AGR2 (BioGRID) [PMID 32296183]; AGTRAP (IntAct/BioGRID) [PMID 21516116, 32296183]; AKAP17A (BioGRID) [PMID 32296183]; ALYREF (BioGRID) [PMID 22939629]; ANAPC4 (BioGRID) [PMID 29549242]; ANXA1 (BioGRID) [PMID 20359522, 33523920]; APEX1 (BioGRID/HPRD) [PMID 12110916]; APOE (IntAct) [PMID 31413325]; APP (BioGRID) [PMID 15561718]; AR (DIP/BioGRID/HPRD) [PMID 8798622, 10383460, 11792709, 12799378, 14593076, 15256534 and 2 more]; ARFGAP2 (BioGRID) [PMID 26344197]; ARHGDIA (BioGRID) [PMID 26719334]; ARID3A (IntAct) [PMID 19214191]; ARK2N (IntAct/BioGRID/HPRD) [PMID 16189514, 32296183]; ARL13B (BioGRID) [PMID 23128241]; ARL6IP1 (BioGRID) [PMID 32296183]; ARNT (HPRD) [PMID 12354770]; ARRB2 (BioGRID) [PMID 33649538]; ASF1B (IntAct) [PMID 19549727]; ATF1 (BioGRID) [PMID 19946338].
UBE2I interacts with ATF2 (BIND/BioGRID/HPRD) [PMID 9488727, 15546613]; ATF3 (BioGRID) [PMID 22991139]; ATF7IP (IntAct/BioGRID) [PMID 20936779]; ATP5MK (IntAct/BioGRID) [PMID 26496610]; ATP6V1H (IntAct) [PMID 27107014]; ATXN1 (IntAct/BioGRID/HPRD) [PMID 16713569, 32814053]; ATXN7 (BioGRID) [PMID 19843541]; AURKA (BioGRID) [PMID 21554500]; AURKB (BioGRID) [PMID 21554500]; B2M (IntAct/BioGRID) [PMID 28514442, 33961781]; BAG3 (IntAct) [PMID 20936779]; BAG4 (BioGRID) [PMID 34133714]; BANP (BioGRID) [PMID 32296183]; BAP1 (BioGRID) [PMID 35446349]; BCAM (BioGRID) [PMID 17087659]; BCL11A (BioGRID) [PMID 18681895]; BCL2 (BioGRID) [PMID 26416353]; BCL2L1 (BioGRID) [PMID 32296183]; BEND5 (BioGRID) [PMID 25416956]; BHLHE40 (IntAct/BioGRID) [PMID 11278694]; BIN1 (IntAct) [PMID 31413325]; BIRC3 (BioGRID) [PMID 21113135]; BIRC7 (BioGRID) [PMID 21113135]; BLM (BioGRID) [PMID 15829507]; BLMH (BioGRID/HPRD) [PMID 9855622].
UBE2I interacts with BMAL1 (HPRD) [PMID 18644859]; BMI1 (IntAct/BioGRID) [PMID 19549727]; BRCA1 (BioGRID) [PMID 19287951, 20016594]; BRD4 (BioGRID) [PMID 32416067]; BRD7 (IntAct) [PMID 19549727]; BTBD3 (BioGRID) [PMID 32296183]; CACUL1 (BioGRID) [PMID 27889610]; CACYBP (BioGRID) [PMID 24078263]; CALU (BioGRID) [PMID 15561718]; CAMK2D (BioGRID) [PMID 32296183]; CAMK2G (BioGRID) [PMID 32296183]; CAMSAP2 (BioGRID) [PMID 15561718]; CAPN2 (BioGRID) [PMID 23395904]; CARD9 (BioGRID) [PMID 32296183]; CARM1 (IntAct/BioGRID) [PMID 23455924]; CASP2 (BioGRID) [PMID 15882978]; CASP8AP2 (IntAct/BioGRID) [PMID 15561718, 19549727, 20936779]; CAT (IntAct/BioGRID) [PMID 29568061]; CBLC (IntAct/BioGRID) [PMID 19549727]; CBS (IntAct/BioGRID) [PMID 17087506, 25416956, 32296183, 35914814]; CBX4 (BIND/HPRD) [PMID 12679040, 15592428]; CCDC6 (BioGRID) [PMID 23145146]; CCNF (BioGRID) [PMID 36114006]; CCT4 (BioGRID) [PMID 34133714]; CD2AP (BioGRID) [PMID 22203040].
UBE2I interacts with CDC37 (BioGRID) [PMID 17709345]; CDCA8 (BioGRID) [PMID 18946085]; CDH4 (BioGRID) [PMID 15561718]; CDK1 (BioGRID) [PMID 22407595]; CDK2 (BioGRID) [PMID 21319273]; CDK6 (BioGRID) [PMID 24953629]; CDKN1B (BioGRID) [PMID 26450989]; CDKN2A (BioGRID) [PMID 15876874, 25691462, 26578773]; CDR2L (BioGRID) [PMID 32296183]; CEBPD (BioGRID) [PMID 16397300]; CEBPE (BIND/BioGRID/HPRD) [PMID 15588942]; CENPX (BioGRID/HPRD) [PMID 11278694]; CEP72 (IntAct/BioGRID) [PMID 26496610]; CFL2 (BioGRID) [PMID 32296183]; CFTR (BioGRID) [PMID 23155000, 26627832]; CHD3 (BIND/BioGRID/HPRD) [PMID 14609633]; CHD4 (BioGRID) [PMID 15561718]; CHFR (BioGRID) [PMID 23131550]; CHMP1A (IntAct/BioGRID/HPRD) [PMID 16730941]; CHMP4B (IntAct/BioGRID/HPRD) [PMID 16189514, 16730941, 32296183]; CHMP5 (IntAct) [PMID 16730941]; CHUK (BioGRID) [PMID 11853669]; CLDN2 (BioGRID) [PMID 22731716]; CLEC4M (HPRD) [PMID 16189514]; CLIP1 (BioGRID) [PMID 35271311].
UBE2I interacts with CLK1 (BioGRID) [PMID 34133714]; CLK2 (BioGRID) [PMID 25416956, 32296183, 34133714]; CLK3 (BioGRID) [PMID 34133714]; CLTC (IntAct) [PMID 20936779]; COG1 (BioGRID) [PMID 15561718]; COPS5 (IntAct) [PMID 20936779]; CORO2A (BioGRID) [PMID 24930734]; CRABP2 (BioGRID) [PMID 21998312]; CREB1 (IntAct/BioGRID) [PMID 20936779]; CREBBP (IntAct/BioGRID) [PMID 22227369, 23395904, 28630323, 28680062]; CREBL2 (BioGRID) [PMID 32296183]; CREM (BioGRID) [PMID 21988832]; CSDE1 (IntAct) [PMID 20936779]; CSGALNACT2 (BioGRID) [PMID 32296183]; CSK (BioGRID) [PMID 31125786]; CSNK2B (BioGRID) [PMID 17709345]; CTBP1 (BioGRID) [PMID 17967884, 34133714]; CTBP2 (IntAct/BioGRID) [PMID 21988832]; CTNNA1 (BioGRID) [PMID 15561718]; CTNNB1 (DIP) [PMID 18087039]; CUL3 (BioGRID) [PMID 35563538]; CYP4F2 (BioGRID) [PMID 32296183]; DACH1 (IntAct/BioGRID/HPRD) [PMID 11025202, 16189514]; DAXX (BIND/IntAct/BioGRID/HPRD) [PMID 11112409, 15087395, 17081986, 18691969, 21474068, 23395904]; DCTD (BioGRID) [PMID 32296183].
UBE2I interacts with DDX1 (BioGRID) [PMID 22939629]; DDX21 (BioGRID) [PMID 19596686]; DDX24 (BioGRID) [PMID 15561718]; DDX39A (BioGRID) [PMID 30217970, 32296183]; DDX39B (BioGRID) [PMID 32296183]; DDX5 (BioGRID) [PMID 19596686]; DES (BioGRID) [PMID 25416956]; DHX9 (BioGRID) [PMID 15312759, 34133714]; DMC1 (BioGRID) [PMID 32296183]; DNM1 (BioGRID) [PMID 15123615]; DNMT3A (BioGRID/HPRD) [PMID 14752048]; DNMT3B (BIND/IntAct/BioGRID/HPRD) [PMID 11735126]; DPPA2 (BioGRID) [PMID 32296183]; DPYSL2 (BioGRID) [PMID 27940916]; DRG1 (BioGRID) [PMID 17709345]; DTL (IntAct/BioGRID) [PMID 26496610]; DTX3L (IntAct/BioGRID) [PMID 19549727]; DUT (BioGRID) [PMID 34133714]; DYRK2 (IntAct/BioGRID) [PMID 32707033]; DZIP3 (IntAct/BioGRID) [PMID 19549727]; E2F4 (BIND) [PMID 11799067, 15525513, 15782160]; EDARADD (IntAct/BioGRID) [PMID 25416956]; EDF1 (BioGRID) [PMID 17709345]; EGF (BioGRID) [PMID 19727227]; EGR2 (BioGRID) [PMID 21836637].
UBE2I interacts with EIF1B (IntAct) [PMID 17353931]; EIF2AK2 (BioGRID) [PMID 29070839]; EIF2B1 (BioGRID) [PMID 32296183]; EIF6 (IntAct) [PMID 17353931]; ELK1 (IntAct/BioGRID/HPRD) [PMID 12887893, 17036045, 23395904]; ELSPBP1 (BioGRID) [PMID 9013644, 9409784]; EMG1 (HPRD) [PMID 16189514]; EP300 (BioGRID/HPRD) [PMID 8824223, 12718889, 28240261]; EP400 (DIP) [PMID 18087039]; ERCC6 (BioGRID) [PMID 31722399]; ESR1 (BIND/BioGRID/HPRD) [PMID 15345050, 15666801, 15961505]; ESRRA (IntAct) [PMID 18063693]; ESRRG (IntAct) [PMID 18063693]; ETS1 (BioGRID/HPRD) [PMID 9333025]; ETV1 (BioGRID) [PMID 15561718]; ETV6 (IntAct/DIP/BioGRID/HPRD) [PMID 10377438, 25416956, 32296183]; EXO1 (BioGRID) [PMID 26083678]; EXOSC7 (BioGRID) [PMID 34133714]; EXOSC8 (BioGRID) [PMID 34133714]; EXOSC9 (IntAct/BioGRID) [PMID 19549727, 20936779]; FADD (BioGRID) [PMID 32296183]; FAF1 (BioGRID) [PMID 30935967]; FAM118A (BioGRID) [PMID 32296183]; FANCM (BioGRID) [PMID 15561718]; FAS (BioGRID/HPRD) [PMID 8940097, 9257699, 10068040].
UBE2I interacts with FATE1 (BioGRID) [PMID 32296183]; FHIT (BioGRID/HPRD) [PMID 11085938]; FHL3 (BioGRID) [PMID 25416956]; FLI1 (BioGRID) [PMID 16148010]; FLNC (IntAct) [PMID 20936779]; FMR1 (IntAct/BioGRID/HPRD) [PMID 11367701, 26496610, 31413325]; FOS (BioGRID) [PMID 16055710, 16236267, 17709345]; FOXL2 (IntAct/BioGRID) [PMID 19744555, 22022399]; FOXM1 (BioGRID) [PMID 24362530]; FOXP1 (BioGRID) [PMID 32296183]; FSBP (BioGRID) [PMID 16189514]; FUS (BioGRID) [PMID 19946338]; FYB1 (BioGRID) [PMID 29127148]; GCM1 (BioGRID) [PMID 17646165]; GFI1 (IntAct) [PMID 17636019]; GIPC2 (BioGRID) [PMID 32296183]; GLE1 (IntAct/BioGRID) [PMID 26496610]; GLI2 (IntAct/BioGRID) [PMID 35140242]; GLRX (BioGRID) [PMID 21288202]; GLUD2 (BioGRID) [PMID 21288202]; GLUL (IntAct/BioGRID) [PMID 20936779]; GMCL1 (IntAct/BioGRID) [PMID 27107012, 32296183]; GMCL2 (BioGRID) [PMID 25416956]; GMEB1 (IntAct/BioGRID/HPRD) [PMID 11812797, 19549727]; GMEB2 (BioGRID/HPRD) [PMID 11812797].
UBE2I interacts with GOLGA1 (BioGRID) [PMID 32296183]; GOLGA2 (IntAct/BioGRID) [PMID 25416956, 29568061]; GOLGB1 (IntAct/BioGRID) [PMID 20936779]; GRIP1 (BioGRID) [PMID 17336575]; GSN (IntAct) [PMID 27107014]; GTF2I (BioGRID) [PMID 15561718]; H3-4 (BIND) [PMID 16025112]; H4C1 (BioGRID) [PMID 14578449, 30804502]; H4C11 (BioGRID) [PMID 14578449, 30804502]; H4C12 (BioGRID) [PMID 14578449, 30804502]; H4C13 (BioGRID) [PMID 14578449, 30804502]; H4C14 (BioGRID) [PMID 14578449, 30804502]; H4C15 (BioGRID) [PMID 14578449, 30804502]; H4C16 (BioGRID) [PMID 14578449, 30804502]; H4C2 (BioGRID) [PMID 14578449, 30804502]; H4C3 (BioGRID) [PMID 14578449, 30804502]; H4C4 (BioGRID) [PMID 14578449, 30804502]; H4C5 (BioGRID) [PMID 14578449, 30804502]; H4C6 (BioGRID) [PMID 14578449, 30804502]; H4C8 (BioGRID) [PMID 14578449, 30804502]; H4C9 (BioGRID) [PMID 14578449, 30804502]; HABP4 (BioGRID/HPRD) [PMID 16455055, 28695742]; HDAC1 (BioGRID/HPRD) [PMID 11960997, 24068740]; HDAC4 (IntAct/BioGRID) [PMID 11451954, 16166628, 17491593, 18691969, 23417673]; HDAC5 (IntAct/BioGRID) [PMID 16166628].
UBE2I interacts with HDAC7 (BioGRID) [PMID 18625722]; HERC5 (BioGRID) [PMID 35671810]; HGS (IntAct/BioGRID/HPRD) [PMID 16189514, 32296183]; HIC1 (BioGRID) [PMID 17283066, 23417673]; HIF1A (BioGRID) [PMID 15465032, 17938407]; HIPK1 (IntAct/BioGRID) [PMID 20936779]; HIPK2 (BIND/IntAct/BioGRID/HPRD) [PMID 10535925, 14609633, 15896780, 15958389, 19549727, 20936779]; HIPK3 (IntAct/BioGRID) [PMID 20936779]; HIRA (BioGRID) [PMID 15561718]; HMBOX1 (BioGRID) [PMID 32296183]; HMGA1 (BioGRID) [PMID 22207709, 34133714]; HMGB1 (IntAct/BioGRID) [PMID 29721183, 34133714]; HMGN2 (BioGRID) [PMID 17709345]; HMGXB4 (BioGRID) [PMID 32296183]; HNF4A (BIND/BioGRID/HPRD) [PMID 15604093, 22505616]; HNRNPA1 (BioGRID) [PMID 26344197]; HNRNPC (IntAct/BioGRID/HPRD) [PMID 16189514, 25416956]; HNRNPCL1 (BioGRID) [PMID 32296183, 34133714]; HNRNPD (IntAct/BioGRID/HPRD) [PMID 12674497]; HNRNPK (IntAct/BioGRID/HPRD) [PMID 16189514, 22825850, 32296183]; HNRNPLL (BioGRID) [PMID 25416956, 34133714]; HNRNPM (BioGRID) [PMID 15561718, 19596686]; HNRNPU (BioGRID) [PMID 19596686]; HOOK1 (BioGRID) [PMID 34133714]; HSF1 (BioGRID) [PMID 19684601].
UBE2I interacts with HSF2 (BioGRID/HPRD) [PMID 11278381, 18211895]; HSF2BP (BioGRID) [PMID 17709345]; HSPB1 (BioGRID) [PMID 19597476, 23155000]; HSPB2 (BioGRID) [PMID 19597476, 23155000]; HTT (IntAct) [PMID 32814053]; IKBKE (IntAct) [PMID 17353931]; IKBKG (BioGRID) [PMID 28402272]; IKZF1 (IntAct/BioGRID/HPRD) [PMID 16189514, 25416956, 30217970, 32296183]; IKZF3 (IntAct/BioGRID/HPRD) [PMID 16189514, 21516116]; IKZF5 (BioGRID) [PMID 30217970]; IMPDH1 (BioGRID) [PMID 32296183]; INSL4 (BioGRID) [PMID 14556380]; INTS6 (BioGRID) [PMID 34133714]; IPO13 (IntAct/BioGRID/HPRD) [PMID 11447110, 21139563, 23435562]; IQGAP1 (BioGRID) [PMID 19596686]; ISY1 (IntAct/BioGRID) [PMID 26496610]; JMJD6 (BioGRID) [PMID 22863883]; JUN (BIND/BioGRID/HPRD) [PMID 8733011, 10788439, 11877416, 15546613]; JUNB (BioGRID) [PMID 31575873]; KAT2A (BioGRID) [PMID 15561718]; KAT5 (BioGRID) [PMID 17704809]; KAT6B (BioGRID) [PMID 15561718]; KCNA5 (IntAct/DIP/BioGRID) [PMID 17261810]; KCNIP3 (BioGRID) [PMID 21070824]; KCNK1 (BIND/IntAct/DIP/HPRD) [PMID 15820677, 20498050].
UBE2I interacts with KCTD1 (BioGRID) [PMID 21516116, 25416956]; KDM1A (BioGRID) [PMID 15561718]; KHDRBS2 (BioGRID) [PMID 34133714]; KHSRP (BioGRID) [PMID 29020972]; KIF1B (IntAct/BioGRID) [PMID 26496610]; KLF3 (BioGRID) [PMID 30217970]; KLF5 (BioGRID) [PMID 18500350]; KLHL12 (BioGRID) [PMID 25416956, 32296183]; KLHL2 (BioGRID) [PMID 32296183]; KMT5A (BioGRID) [PMID 21829513]; KPNA2 (BioGRID) [PMID 34133714]; KPNA4 (BioGRID) [PMID 35271311]; KPNB1 (IntAct/BioGRID) [PMID 26496610, 35271311]; KRT19 (BioGRID) [PMID 25416956]; KRTAP5-2 (BioGRID) [PMID 32296183]; KRTAP5-4 (BioGRID) [PMID 32296183]; KRTAP5-9 (BioGRID) [PMID 32296183]; KTN1 (IntAct/BioGRID) [PMID 23414517]; LATS1 (BioGRID) [PMID 27847303]; LCE1D (BioGRID) [PMID 32296183]; LCE1F (BioGRID) [PMID 32296183]; LCE2C (BioGRID) [PMID 32296183]; LCE3B (BioGRID) [PMID 32296183]; LCE5A (BioGRID) [PMID 32296183]; LLPH (BioGRID) [PMID 34133714].
UBE2I interacts with LMNA (BioGRID/HPRD) [PMID 16248985, 19596686, 34133714]; LMNB1 (BioGRID) [PMID 32296183]; LMO2 (BioGRID) [PMID 25416956]; LNX2 (IntAct/BioGRID) [PMID 19549727]; LONRF1 (BioGRID) [PMID 32296183]; LRRK2 (IntAct) [PMID 31046837]; LRSAM1 (BioGRID) [PMID 32296183]; LUC7L (BioGRID) [PMID 34133714]; LUC7L2 (BioGRID) [PMID 34133714]; MAF (BioGRID) [PMID 19553542]; MALL (BioGRID) [PMID 32296183]; MAP2K1 (BioGRID) [PMID 21336309]; MAP3K1 (BioGRID) [PMID 9563508, 21336309]; MAP3K5 (BioGRID) [PMID 16142216]; MAPK1IP1L (IntAct/BioGRID/HPRD) [PMID 16189514, 25416956, 32296183]; MAPRE1 (BioGRID) [PMID 35271311]; MAPT (BioGRID) [PMID 36634849]; MARCHF5 (IntAct/BioGRID) [PMID 19549727]; MAT2A (BioGRID) [PMID 26416353]; MATR3 (BioGRID) [PMID 19596686]; MBD4 (BioGRID) [PMID 31476572]; MCRS1 (HPRD) [PMID 16098147]; MDM2 (BioGRID) [PMID 11384992]; MECOM (BioGRID) [PMID 23770046]; MECP2 (BioGRID) [PMID 34133714].
UBE2I interacts with MED7 (BioGRID) [PMID 17709345]; MEF2A (IntAct/DIP/BioGRID) [PMID 19684601]; MEF2C (BioGRID) [PMID 15561718]; MGRN1 (IntAct/BioGRID) [PMID 19549727]; MIF (BioGRID) [PMID 34133714]; MIPOL1 (BioGRID) [PMID 32296183]; MITF (BioGRID/HPRD) [PMID 10694430, 16029420]; MKRN3 (IntAct/BioGRID) [PMID 19549727]; MLLT10 (IntAct/BioGRID) [PMID 26496610]; MLX (BioGRID) [PMID 32296183]; MORC3 (IntAct) [PMID 35914814]; MRPL53 (BioGRID) [PMID 22939629]; MT-ATP8 (IntAct) [PMID 20936779]; MTA1 (BioGRID) [PMID 21965678]; MUL1 (IntAct/BioGRID) [PMID 19407830]; MX1 (BioGRID) [PMID 25447205]; MYB (BioGRID/HPRD) [PMID 11779867, 22910413, 27150054]; MYBBP1A (BioGRID) [PMID 19596686]; MYH9 (BioGRID) [PMID 19596686]; NACC1 (BioGRID) [PMID 25891951, 36527749]; NAF1 (BioGRID) [PMID 32296183]; NAT10 (BioGRID) [PMID 19596686]; NCOR1 (BioGRID) [PMID 16421255]; NCOR2 (BioGRID) [PMID 20555024]; NDC1 (IntAct/BioGRID) [PMID 26496610].
UBE2I interacts with NDUFA2 (BioGRID) [PMID 22939629]; NDUFA7 (BioGRID) [PMID 22939629]; NEDD4 (BioGRID) [PMID 30772377]; NEMP1 (IntAct/BioGRID) [PMID 26496610, 28514442, 33961781]; NFATC1 (BioGRID) [PMID 19218564]; NFE2 (BioGRID) [PMID 16287851]; NFKBIA (BioGRID) [PMID 9409737, 9734360, 23601649]; NHP2 (BioGRID) [PMID 33852194, 34133714]; NIN (HPRD) [PMID 16154161]; NKX2-1 (BioGRID) [PMID 28192407]; NME1 (BioGRID) [PMID 34133714]; NMI (IntAct/BioGRID) [PMID 21516116, 30217970, 32296183]; NOL6 (BioGRID) [PMID 19596686]; NONO (BioGRID) [PMID 19596686]; NOP2 (BioGRID) [PMID 19596686]; NOP56 (BioGRID) [PMID 19596686]; NOP58 (BioGRID) [PMID 20797634, 33852194]; NOX5 (BioGRID) [PMID 21527745]; NR1D2 (BIND/HPRD) [PMID 15604093]; NR1H2 (BIND/BioGRID/HPRD) [PMID 15604093]; NR1H3 (BioGRID) [PMID 27485016]; NR1I2 (BioGRID) [PMID 20719936]; NR3C1 (BioGRID/HPRD) [PMID 11812797, 19692572]; NR3C2 (BioGRID) [PMID 17314004]; NR5A1 (BioGRID) [PMID 19692572].
UBE2I interacts with NR5A2 (IntAct/BioGRID) [PMID 17036045, 19692572]; NRIP1 (IntAct) [PMID 35914814]; NSD3 (IntAct/BioGRID) [PMID 23455924]; NUDCD3 (IntAct/BioGRID/HPRD) [PMID 16189514]; NUMA1 (BioGRID) [PMID 35271311]; NUP107 (IntAct/BioGRID) [PMID 26496610]; NUP133 (IntAct/BioGRID) [PMID 26496610]; NUP153 (IntAct/BioGRID) [PMID 26496610]; NUP155 (IntAct/BioGRID) [PMID 26496610]; NUP160 (IntAct/BioGRID) [PMID 26496610]; NUP188 (IntAct/BioGRID) [PMID 26496610]; NUP205 (IntAct/BioGRID) [PMID 26496610]; NUP210 (IntAct/BioGRID) [PMID 26496610]; NUP214 (IntAct/BioGRID) [PMID 26496610]; NUP35 (IntAct/BioGRID) [PMID 26496610]; NUP37 (IntAct/BioGRID) [PMID 26496610]; NUP42 (IntAct/BioGRID) [PMID 26496610]; NUP43 (IntAct/BioGRID) [PMID 26496610]; NUP50 (IntAct/BioGRID) [PMID 26496610]; NUP85 (IntAct/BioGRID) [PMID 26496610]; NUP88 (IntAct/BioGRID) [PMID 26496610]; NUP93 (IntAct/BioGRID) [PMID 26496610]; NUP98 (IntAct/BioGRID) [PMID 26496610]; NUPR1 (BioGRID) [PMID 32780723]; NUSAP1 (IntAct/BioGRID) [PMID 26496610].
UBE2I interacts with NUTF2 (BioGRID) [PMID 35271311]; NVL (IntAct/BioGRID) [PMID 21516116, 34133714]; NXF1 (IntAct/BioGRID) [PMID 26496610, 34133714]; NXT2 (BioGRID) [PMID 35271311]; P2RX3 (BIND) [PMID 15604093]; PA2G4 (BioGRID) [PMID 19946338]; PAICS (BioGRID) [PMID 32296183]; PARK7 (IntAct/BioGRID) [PMID 15983381]; PARP1 (BioGRID) [PMID 9197546, 15561718, 19596686, 23871147]; PAX5 (BioGRID) [PMID 32296183]; PCBP3 (BioGRID) [PMID 34133714]; PCGF2 (BioGRID) [PMID 18211895, 19727227, 27030546]; PCK1 (BioGRID) [PMID 28240261]; PCNA (BioGRID) [PMID 32900933]; PDLIM7 (IntAct/BioGRID) [PMID 16189514]; PDPK1 (BioGRID) [PMID 32876514]; PDZK1 (BioGRID) [PMID 14531806]; PEG10 (BioGRID) [PMID 34133714]; PELI1 (BioGRID) [PMID 21120624]; PEX10 (IntAct/BioGRID) [PMID 19549727]; PHACTR4 (IntAct/BioGRID) [PMID 26496610]; PHC1 (IntAct/BioGRID/HPRD) [PMID 16189514]; PHF19 (IntAct) [PMID 19549727]; PIAS1 (BIND/IntAct/BioGRID/HPRD) [PMID 11583632, 11867732, 12177000, 12356736, 14609633, 15561718 and 11 more]; PIAS2 (BIND/IntAct/BioGRID/HPRD) [PMID 11867732, 12177000, 14609633, 16148010, 16189514, 19549727 and 5 more].
UBE2I interacts with PIAS3 (IntAct/BioGRID) [PMID 20936779, 21988832]; PIAS4 (BioGRID) [PMID 12727872, 16371476, 20696768, 21988832, 22661230]; PIM1 (BioGRID) [PMID 28620180]; PLAAT4 (BioGRID) [PMID 21203974]; PLAGL1 (BioGRID) [PMID 17336575]; PLEKHA4 (BioGRID) [PMID 31091453]; PLK1 (BioGRID) [PMID 29166606]; PML (IntAct/BioGRID) [PMID 9885291, 12641448, 15561718, 15809060, 17081986, 18691969 and 11 more]; PNN (IntAct) [PMID 19549727]; POLR1H (BioGRID) [PMID 17709345]; POLR2A (BIND) [PMID 15899964]; POM121C (IntAct/BioGRID) [PMID 26496610]; POU1F1 (BioGRID) [PMID 32296183]; POU2F1 (BioGRID) [PMID 32296183]; PPARA (IntAct/BioGRID) [PMID 19955185]; PPARG (BioGRID) [PMID 15229330, 19692572, 26192107]; PPARGC1A (BioGRID) [PMID 19625249]; PPCDC (BioGRID) [PMID 32296183]; PPM1J (BioGRID/HPRD) [PMID 12633878]; PRKAA2 (BioGRID) [PMID 19616115]; PRKAR1A (IntAct) [PMID 20936779]; PRKAR1B (IntAct) [PMID 20936779]; PRKDC (BioGRID) [PMID 19596686]; PRKRA (BioGRID) [PMID 22214662, 34133714]; PROP1 (BioGRID) [PMID 32296183].
UBE2I interacts with PRPF39 (BioGRID) [PMID 34133714]; PRPF40A (IntAct/BioGRID/HPRD) [PMID 15231748, 34133714]; PRPF6 (BioGRID) [PMID 34133714]; PRPF8 (BioGRID) [PMID 19596686]; PRPSAP1 (BioGRID) [PMID 32296183]; PRSS23 (IntAct/BioGRID) [PMID 26496610]; PSMC3 (BioGRID) [PMID 17709345]; PSMC6 (BioGRID) [PMID 32296183]; PSMD9 (BioGRID) [PMID 22939629]; PSME3 (BioGRID) [PMID 21445096, 36706181]; PTBP1 (BioGRID) [PMID 34133714]; PTEN (BioGRID/HPRD) [PMID 12620973, 22713753]; PUF60 (BioGRID) [PMID 25416956]; RABAC1 (BioGRID) [PMID 32296183]; RAD18 (IntAct/BioGRID) [PMID 19549727]; RAD51 (DIP/BioGRID/HPRD) [PMID 8610150, 8921390, 24046452, 35061896]; RAD52 (DIP/BioGRID/HPRD) [PMID 8921390]; RAD54B (IntAct/BioGRID/HPRD) [PMID 16189514]; RAD54L2 (BioGRID) [PMID 16212558]; RAE1 (IntAct/BioGRID) [PMID 26496610]; RAF1 (BioGRID) [PMID 36244648]; RALYL (BioGRID) [PMID 34133714]; RAN (IntAct/BioGRID) [PMID 26496610, 28514442, 33961781, 35271311]; RANBP1 (BioGRID) [PMID 35271311]; RANBP2 (BIND/IntAct/BioGRID/HPRD) [PMID 11709548, 11792325, 12192048, 15037602, 15378033, 15608651 and 11 more].
UBE2I interacts with RANBP9 (IntAct/BioGRID) [PMID 18455188, 20936779]; RANGAP1 (BIND/IntAct/DIP/BioGRID/HPRD) [PMID 9497385, 9920803, 11853669, 12924945, 14578449, 15037602 and 26 more]; RB1 (BIND/BioGRID) [PMID 15806172]; RBBP5 (BioGRID) [PMID 24930734]; RBBP6 (IntAct/BioGRID) [PMID 18230642, 18624398]; RBBP8 (BioGRID) [PMID 33723063, 36527749]; RBL2 (BIND) [PMID 15525513]; RBM14 (BioGRID) [PMID 19596686]; RBM25 (BioGRID) [PMID 15561718]; RBM3 (BioGRID) [PMID 34133714]; RBMS1 (BioGRID) [PMID 22939629]; RC3H2 (IntAct/BioGRID) [PMID 19549727]; RCBTB2 (BioGRID) [PMID 25416956]; RCC1 (IntAct/BioGRID) [PMID 26496610, 28514442, 33961781]; REC8 (BioGRID) [PMID 35107381]; RFPL3 (BioGRID) [PMID 25416956]; RGPD2 (BioGRID) [PMID 33961781]; RGPD8 (IntAct/BioGRID) [PMID 26496610]; RHOB (BioGRID) [PMID 30297842]; RHOXF2 (BioGRID) [PMID 21516116]; RIGI (BioGRID) [PMID 32513696]; RIPK2 (IntAct/BioGRID/HPRD) [PMID 16189514]; RNF10 (IntAct/BioGRID) [PMID 19549727]; RNF111 (IntAct/BioGRID) [PMID 19549727, 20936779, 25416956]; RNF115 (BioGRID) [PMID 18819927, 28122985].
UBE2I interacts with RNF128 (IntAct/BioGRID) [PMID 19549727]; RNF133 (IntAct/BioGRID) [PMID 19549727]; RNF144B (IntAct/BioGRID) [PMID 19549727]; RNF151 (BioGRID) [PMID 32296183]; RNF185 (IntAct/BioGRID) [PMID 19549727]; RNF20 (BioGRID) [PMID 34133714]; RNF4 (IntAct/BioGRID) [PMID 19549727, 20936779, 29180619, 32296183]; RNF40 (BioGRID) [PMID 25416956, 32296183]; RORB (BIND/BioGRID/HPRD) [PMID 15604093]; RPL11 (BioGRID) [PMID 30024791]; RPL7 (BioGRID) [PMID 19596686]; RPL8 (BioGRID) [PMID 19596686]; RPRD1B (BioGRID) [PMID 32296183, 34133714]; RPS27A (BioGRID) [PMID 34133714]; RPS3 (BioGRID) [PMID 21968017]; RPS3A (BioGRID) [PMID 19596686]; RPS6KA6 (BioGRID) [PMID 17709345]; RUSF1 (BioGRID) [PMID 32296183]; RUVBL1 (IntAct/DIP/BioGRID) [PMID 18087039, 34133714]; RUVBL2 (DIP) [PMID 18087039]; RWDD3 (IntAct/BioGRID/HPRD) [PMID 17956732]; RXRA (BioGRID) [PMID 19692572]; RYBP (BioGRID) [PMID 34133714]; SAE1 (IntAct/BioGRID/HPRD) [PMID 9920803, 12641448, 15229330, 17353931, 18063693, 19250909 and 8 more]; SALL1 (BIND/BioGRID/HPRD) [PMID 12200128].
UBE2I interacts with SARNP (BioGRID) [PMID 22939629]; SART1 (BioGRID) [PMID 15175327]; SATB1 (IntAct/BioGRID/HPRD) [PMID 15561718, 16189514, 18408014, 20351170]; SCNN1A (BioGRID/HPRD) [PMID 14556380]; SEC13 (IntAct/BioGRID) [PMID 26496610]; SEH1L (IntAct/BioGRID) [PMID 26496610]; SEM1 (IntAct/BioGRID) [PMID 24811749]; SEMA6A (BioGRID) [PMID 15561718]; SENP1 (IntAct/BioGRID) [PMID 26496610]; SENP2 (IntAct/BioGRID) [PMID 26496610]; SEPTIN1 (BioGRID) [PMID 32296183]; SEPTIN7 (BioGRID) [PMID 22939629]; SETBP1 (BioGRID) [PMID 25416956, 32296183]; SETDB1 (IntAct/BioGRID) [PMID 19549727, 20936779]; SETX (IntAct/BioGRID) [PMID 20936779, 24244371]; SF3B4 (BioGRID) [PMID 22939629]; SFPQ (BioGRID) [PMID 19596686]; SH3GLB1 (BioGRID) [PMID 26344197]; SH3KBP1 (BioGRID) [PMID 22203040]; SIAH1 (BIND/BioGRID) [PMID 9334332, 17533377]; SIAH2 (BIND/BioGRID) [PMID 9334332, 17533377, 21988832]; SIGMAR1 (HPRD) [PMID 16189514]; SIRT1 (BioGRID) [PMID 23395904]; SKI (BioGRID) [PMID 22411991]; SKIL (IntAct/BioGRID/HPRD) [PMID 15231748].
UBE2I interacts with SLC16A3 (BioGRID) [PMID 34347919]; SLC2A1 (BioGRID/HPRD) [PMID 10655495, 34465340]; SLC2A4 (BioGRID/HPRD) [PMID 10655495, 11842083]; SLC9A1 (IntAct) [PMID 20936779]; SLX4 (BioGRID) [PMID 25533188, 34187905]; SMAD4 (IntAct/BioGRID/HPRD) [PMID 12621041, 15231748, 15637079, 16189514, 21988832, 29892012 and 1 more]; SMARCC2 (BioGRID) [PMID 34133714]; SMPD4 (IntAct/BioGRID) [PMID 26496610]; SMURF2 (BioGRID) [PMID 26679521]; SNAI2 (BioGRID) [PMID 30612578]; SNCA (BioGRID) [PMID 21256122, 36634849]; SND1 (BioGRID) [PMID 19596686]; SNIP1 (IntAct/HPRD) [PMID 15231748]; SNRNP200 (BioGRID) [PMID 19596686]; SOCS6 (BioGRID) [PMID 21988832]; SOX10 (IntAct/BioGRID/HPRD) [PMID 16494873, 29295999]; SOX4 (BioGRID/HPRD) [PMID 16631117]; SOX5 (BioGRID) [PMID 32296183]; SOX6 (IntAct/BioGRID) [PMID 16442531, 35140242]; SOX9 (IntAct/BioGRID) [PMID 19692572, 35140242]; SP1 (BIND) [PMID 3040262]; SP100 (IntAct/BioGRID/HPRD) [PMID 11792325, 17491593, 18538659, 18691969, 20805487, 20936779 and 2 more]; SP3 (BioGRID/HPRD) [PMID 12419227, 15494207]; SPECC1L (IntAct/BioGRID) [PMID 20936779]; SPOP (BioGRID) [PMID 28805822, 29996942].
UBE2I interacts with SREBF1 (BioGRID/HPRD) [PMID 12615929]; SREBF2 (IntAct/BioGRID/HPRD) [PMID 12615929, 20936779]; SRF (BioGRID) [PMID 12788062]; SRPK2 (BioGRID) [PMID 34133714]; SRRM4 (BioGRID) [PMID 34133714]; SRSF1 (BioGRID) [PMID 20805487]; SRSF11 (BioGRID) [PMID 34133714]; SRSF4 (BioGRID) [PMID 32296183]; SRSF8 (BioGRID) [PMID 34133714]; SSRP1 (BioGRID) [PMID 15561718]; STAT1 (BioGRID/HPRD) [PMID 12356736, 14517261]; STAT3 (IntAct/BioGRID) [PMID 35140242]; STMN2 (BioGRID) [PMID 15561718]; STRBP (BioGRID) [PMID 34133714]; STX1A (BioGRID) [PMID 32296183]; STX1B (BioGRID) [PMID 32296183]; STX2 (BioGRID) [PMID 32296183]; SUGP1 (BioGRID) [PMID 22939629]; SUMO1 (BIND/IntAct/DIP/BioGRID/HPRD) [PMID 8921390, 9353268, 9920803, 10759568, 10961991, 12924945 and 28 more]; SUMO1P1 (IntAct/BioGRID) [PMID 25416956]; SUMO2 (IntAct/BioGRID/HPRD) [PMID 11451954, 16524884, 16620772, 17491593, 17938407, 18063693 and 15 more]; SUMO3 (IntAct/BioGRID/HPRD) [PMID 11451954, 12924945, 16524884, 16620772, 17353931, 21949651 and 3 more]; SUPT7L (BioGRID) [PMID 15561718]; SUZ12 (BioGRID) [PMID 18628979]; SYMPK (BioGRID) [PMID 15561718].
UBE2I interacts with TAB2 (BioGRID) [PMID 24096733]; TAF1 (BIND/BioGRID) [PMID 15637059, 15899964, 15988478]; TAF10 (BioGRID) [PMID 17709345]; TAF12 (BioGRID) [PMID 15637059]; TAF5 (BioGRID) [PMID 15637059]; TATDN1 (BioGRID) [PMID 26344197]; TBL1X (BioGRID) [PMID 26369384]; TBL1XR1 (BioGRID) [PMID 26369384]; TBP (BioGRID) [PMID 15637059]; TCERG1 (BioGRID) [PMID 15561718]; TCF3 (IntAct/BioGRID/HPRD) [PMID 9013644, 9409784, 10497239]; TCF4 (IntAct/BioGRID) [PMID 23395904, 23772552]; TCF7L2 (IntAct/BioGRID) [PMID 21988832, 23395904]; TDG (BioGRID) [PMID 17060459, 18691969, 24753249]; TDP2 (BIND/BioGRID/HPRD) [PMID 14609633]; TERF2 (BioGRID) [PMID 26450775]; TFAP2A (BIND/IntAct/BioGRID) [PMID 3040262, 12072434, 24835590]; TFAP2B (IntAct/BioGRID/HPRD) [PMID 12072434]; TFAP2C (IntAct/BioGRID/HPRD) [PMID 12072434, 24835590]; TFCP2 (IntAct/BioGRID) [PMID 27107012, 36706181]; TFG (BioGRID) [PMID 32296183]; THAP1 (BioGRID) [PMID 32296183]; THOC1 (BioGRID) [PMID 34133714]; THRA (BioGRID) [PMID 22930759]; THRAP3 (BioGRID) [PMID 34133714].
UBE2I interacts with THRB (BioGRID) [PMID 22930759]; THY1 (BioGRID) [PMID 22939629]; TIGD3 (BioGRID) [PMID 32296183]; TKT (BioGRID) [PMID 22939629]; TLK2 (BioGRID) [PMID 32296183]; TMEM209 (IntAct/BioGRID) [PMID 26496610]; TMEM214 (IntAct/BioGRID) [PMID 26496610]; TNFAIP3 (BioGRID) [PMID 34839354]; TNFRSF1A (BioGRID/HPRD) [PMID 9563508]; TNPO1 (BioGRID) [PMID 35271311]; TNRC6A (IntAct) [PMID 20936779]; TOP1 (BioGRID/HPRD) [PMID 10759568, 23601649]; TOP2A (BioGRID) [PMID 10862613, 19596686]; TOP2B (BioGRID) [PMID 10862613, 15561718]; TOPORS (BioGRID/HPRD) [PMID 14516784, 16122737]; TP53 (BIND/IntAct/DIP/BioGRID/HPRD) [PMID 8921390, 9514881, 10380882, 10562557, 10788439, 10961991 and 18 more]; TP53BP1 (IntAct/BioGRID) [PMID 20016603, 29656893]; TP63 (BioGRID) [PMID 15539951, 15611636]; TP73 (BioGRID) [PMID 10961991]; TRAF2 (IntAct/BioGRID) [PMID 21795333, 32296183]; TRAF3 (BioGRID) [PMID 24260396, 32296183]; TRAF4 (BIND/BioGRID/HPRD) [PMID 12023963, 32296183]; TRAF6 (BioGRID) [PMID 18093978, 23264041]; TRIM21 (BioGRID) [PMID 25416956, 32296183]; TRIM23 (IntAct/BioGRID) [PMID 19549727, 21516116, 25416956].
UBE2I interacts with TRIM24 (BioGRID) [PMID 29523690]; TRIM25 (IntAct) [PMID 20064372]; TRIM27 (IntAct/BioGRID) [PMID 19549727, 20972456]; TRIM28 (BioGRID) [PMID 18082607, 18488044, 21940674, 24018422, 26055329, 31427381]; TRIM29 (IntAct/BioGRID) [PMID 16189514]; TRIM3 (BioGRID) [PMID 32296183, 34508066]; TRIM33 (BioGRID) [PMID 23788427, 25059663]; TRIM38 (BioGRID) [PMID 25416956, 32296183]; TRIM41 (IntAct/BioGRID) [PMID 19549727]; TRIM54 (IntAct/BioGRID) [PMID 11927605, 31391242, 32296183]; TRIM55 (BioGRID) [PMID 11927605, 15802564]; TRIM63 (BioGRID/HPRD) [PMID 11927605]; TRIM67 (BioGRID) [PMID 36215168]; TRIM72 (IntAct/BioGRID) [PMID 19549727]; TRIP13 (IntAct/BioGRID) [PMID 21516116, 32296183]; TRMT1L (BioGRID) [PMID 34133714]; TRPS1 (BioGRID) [PMID 17391059, 23772552]; TSC22D1 (IntAct) [PMID 20936779]; TSC22D3 (BioGRID) [PMID 20671745]; TSG101 (BioGRID) [PMID 26344197]; TSHZ2 (BioGRID) [PMID 15561718]; TSN (BioGRID) [PMID 32296183]; TSNAX (BioGRID) [PMID 15561718]; TTN (IntAct/BioGRID) [PMID 23414517]; TXLNB (BioGRID) [PMID 32296183].
UBE2I interacts with UBA1 (IntAct) [PMID 17956732]; UBA2 (IntAct/BioGRID/HPRD) [PMID 9920803, 12641448, 16455490, 17353931, 17643372, 18063693 and 12 more]; UBA52 (BioGRID) [PMID 34133714]; UBB (BioGRID) [PMID 34133714]; UBC (BioGRID) [PMID 34133714]; UBE2D2 (BioGRID) [PMID 26344197]; UBE2E1 (BioGRID) [PMID 26344197]; UBE2K (BioGRID) [PMID 15723079, 18691969, 21098080, 21139563, 26344197, 29773808]; UBQLN1 (BioGRID) [PMID 32296183]; UBQLN2 (BioGRID) [PMID 32296183]; UBXN1 (BioGRID) [PMID 25416956]; UCHL1 (IntAct/BioGRID/HPRD) [PMID 12082530]; UHRF2 (BioGRID) [PMID 23404503]; UIMC1 (IntAct) [PMID 19549727]; UNC119 (IntAct/BioGRID/HPRD) [PMID 16169070]; USP25 (BioGRID) [PMID 18538659]; USP36 (BioGRID) [PMID 33852194]; USP8 (BioGRID) [PMID 22939629, 26344197]; VENTX (BioGRID) [PMID 32296183]; VEZF1 (BioGRID) [PMID 32296183]; VHL (BioGRID) [PMID 20300531]; VPS4B (BioGRID) [PMID 34133714]; WAS (BioGRID) [PMID 26261240]; WBP4 (BioGRID) [PMID 34133714]; WNK1 (BioGRID) [PMID 15561718].
UBE2I interacts with WNK2 (IntAct) [PMID 20936779]; WT1 (BioGRID/HPRD) [PMID 8798754]; WWP2 (BioGRID) [PMID 27852060]; XBP1 (BioGRID) [PMID 23470653]; XIAP (BioGRID) [PMID 21113135]; XPO1 (BioGRID) [PMID 22939629, 35271311]; XPO4 (BioGRID) [PMID 35271311]; XPO7 (BioGRID) [PMID 22939629]; XRCC1 (BioGRID) [PMID 15561718, 29668892]; XRCC5 (BioGRID) [PMID 15561718]; YBX1 (BIND) [PMID 15750632]; YTHDF1 (BioGRID) [PMID 34133714]; ZBED1 (IntAct/BioGRID/HPRD) [PMID 16189514, 25416956, 27068747, 32296183]; ZBTB1 (BioGRID) [PMID 20797634]; ZBTB16 (BioGRID) [PMID 14527952, 17498654, 32296183]; ZBTB2 (BioGRID) [PMID 32296183]; ZBTB26 (IntAct/BioGRID) [PMID 25416956]; ZBTB7A (BioGRID) [PMID 17595526]; ZBTB8A (BioGRID) [PMID 25416956]; ZBTB9 (BioGRID) [PMID 32296183]; ZC3H10 (BioGRID) [PMID 32296183]; ZCCHC12 (BioGRID) [PMID 32296183]; ZCCHC7 (IntAct/BioGRID) [PMID 25416956]; ZEB1 (BIND) [PMID 15674322]; ZEB2 (BioGRID) [PMID 16061479].
UBE2I interacts with ZG16 (BioGRID) [PMID 32296183]; ZHX1 (BioGRID) [PMID 21988832, 23686912]; ZIC1 (BioGRID) [PMID 32296183]; ZMAT3 (BioGRID) [PMID 34133714]; ZMYM2 (IntAct/BioGRID) [PMID 20936779]; ZMYND11 (BioGRID) [PMID 19766626]; ZNF106 (IntAct/BioGRID) [PMID 20936779]; ZNF24 (BioGRID) [PMID 15561718, 32296183]; ZNF408 (BioGRID) [PMID 32296183]; ZNF420 (BioGRID) [PMID 25691462]; ZNF446 (BioGRID) [PMID 32296183]; ZNF451 (IntAct/DIP/BioGRID) [PMID 16189514, 18656483, 20936779, 21516116, 26524493, 31515488]; ZNF521 (BioGRID) [PMID 32296183]; ZNF618 (BioGRID) [PMID 32296183]; ZNF646 (IntAct/BioGRID/HPRD) [PMID 16189514]; ZNF837 (BioGRID) [PMID 32296183]; ZNRD2 (BioGRID) [PMID 32296183]; ZRANB1 (BioGRID) [PMID 35944360]; ZYX (IntAct) [PMID 20936779].
UBE2I is in a complex with NCOA1 (CORUM) [PMID 17105732]; NR3C2 (CORUM) [PMID 17105732]; PIAS1 (CORUM) [PMID 24174529]; RANBP2 (IntAct) [PMID 14681455, 22194619, 22464730, 27160050]; RANGAP1 (IntAct) [PMID 14681455, 22194619, 22464730, 27160050]; SUMO1 (CORUM) [PMID 24174529].